Oxidoreductase Activity, Acting on NAD(P)H, Quinone or Similar Compound as Acceptor (GO:0016655)
Homo sapiens, Enrichr library GO Molecular Function 2026

Set type: genes annotated to a Gene Ontology molecular function
Resource: http://www.geneontology.org/

Genes (16):
ADH4, AIFM2, AKR1C1, AKR1C2, AKR1C3, AKR1C4, ALDH7A1, CBR1, CBR4, CRYZ, DCXR, DHRS4, NDUFS7, NQO1, NQO2, TP53I3
